positive regulation of urine volume (GO:0035810)
Mus musculus, miEAA, GO Annotations mature

microRNAs (2):
- mmu-miR-466a-3p
- mmu-miR-466e-3p
